Organism: Homo sapiens
Source: Rat Genome Database disease ontology annotations
Evidence codes: EXP inferred from experiment; IAGP association of genotype and phenotype; IDA direct assay; ISO sequence orthology

Genes annotated directly (9):
- AIRE (autoimmune regulator): EXP from CTD PMID:12050215
- CHIT1 (chitinase 1): IDA PMID:27056270 | susceptibility, IAGP PMID:27056270
- CHRM2 (cholinergic receptor muscarinic 2): ISO PMID:19958780
- IL33 (interleukin 33): treatment, IDA PMID:22661085
- LTF (lactotransferrin): IDA PMID:17922408
- MAPK8 (mitogen-activated protein kinase 8): ameliorates, ISO PMID:28112734
- NCR1 (natural cytotoxicity triggering receptor 1): disease progression, ISO PMID:27736647
- RIPK3 (receptor interacting serine/threonine kinase 3): exacerbates, ISO PMID:30944411
- STAT3 (signal transducer and activator of transcription 3): IAGP from ClinVar

Further genes annotated to more specific terms (28):
IL23A, EPHB2, JAK3, PTX3, STAT1, CARD9, IL21R, MPO, LCN2, TNR, IDO1, KRT6A, CD1D, DOCK8, TNF, GLB1, ZC3H12A, ITGAM, CXCL8, CEBPB, CLEC7A, IL17RA, IL17F, IL17RC, TRAF3IP2,
RELA, MBL2, CDC45

Disease: candidiasis
An opportunistic mycosis that involves fungal infection of the mouth, throat, skin, scalp, vagina, fingers, nails, bronchi, lungs, heart and brain by Candida species, of which Candida albicans is the most common. Systemic Candida infections are usually confined to severely immunocompromised persons.
Identifier: DOID:1508
Synonyms: candidiases; disseminated candidiasis; moniliases; moniliasis
Parent terms: is a opportunistic mycosis
Child terms with annotated genes: oral candidiasis (8); chronic mucocutaneous candidiasis (14); vulvovaginal candidiasis (4); Invasive Candidiasis (4); Systemic Candidiasis (2)
